Organism: Saccharomyces cerevisiae S288C
Source: Gene Ontology annotations
Aspect: biological process
Evidence codes: IBA biological aspect of ancestor; IGI genetic interaction; IMP mutant phenotype

Genes annotated directly (8):
- CAM1 (translation elongation factor EF1B gamma): involved in, IGI with SUP45 PMID:19545407; IGI with SUP35 PMID:19545407
- ECM32 (RNA helicase): involved in, IMP PMID:10836794
- EFB1 (translation elongation factor 1 subunit beta): involved in, IGI with SUP45 PMID:19545407; IGI with SUP35 PMID:19545407
- GLE1 (nucleoporin GLE1): involved in, IMP PMID:20371601
- ITT1 (RBR-type E3 ubiquitin transferase): involved in, IMP PMID:11570975
- NAM7 (ATP-dependent RNA helicase NAM7): involved in, IMP PMID:8816461
- NEW1 (New1p): involved in, IMP PMID:31299085
- TPA1 (oxidative DNA demethylase): involved in, IMP PMID:24550462; IBA

Further genes annotated to more specific terms (1):
EFM2

GO term: regulation of translational termination
Any process that modulates the frequency, rate or extent of translational termination.
Identifier: GO:0006449
Parent terms: is a regulation of translation; is a regulation of protein-containing complex disassembly
Regulates: regulates translational termination
Child terms with annotated genes: positive regulation of translational termination (1)
